Organism: Homo sapiens
Source: Human Phenotype Ontology gene annotations

Genes with this phenotype in their diseases (13):
- AKT1 (AKT serine/threonine kinase 1): Meningioma (ORPHA:2495, very frequent)
- BAP1 (BRCA1 associated deubiquitinase 1): Meningioma (ORPHA:2495, very frequent)
- NF2 (NF2, moesin-ezrin-radixin like (MERLIN) tumor suppressor): Meningioma (ORPHA:2495, very frequent)
- PDGFB (platelet derived growth factor subunit B): Meningioma (ORPHA:2495, very frequent)
- PIK3CA (phosphatidylinositol-4,5-bisphosphate 3-kinase catalytic subunit alpha): Meningioma (ORPHA:2495, very frequent)
- RAD50 (RAD50 double strand break repair protein): Nijmegen breakage syndrome-like disorder (OMIM:613078, 1/1)
- RNF168 (ring finger protein 168): RIDDLE syndrome (ORPHA:420741, very frequent)
- SMARCB1 (SWI/SNF related BAF chromatin remodeling complex subunit B1): Meningioma (ORPHA:2495, very frequent)
- SMARCE1 (SWI/SNF related BAF chromatin remodeling complex subunit E1): Meningioma (ORPHA:2495, very frequent)
- SMO (smoothened, frizzled class receptor): Meningioma (ORPHA:2495, very frequent)
- SUFU (SUFU negative regulator of hedgehog signaling): Meningioma (ORPHA:2495, very frequent)
- TERT (telomerase reverse transcriptase): Meningioma (ORPHA:2495, very frequent)
- TRAF7 (TNF receptor associated factor 7): Meningioma (ORPHA:2495, very frequent)

Phenotype: Chromosomal breakage induced by ionizing radiation
Increased amount of chromosomal breaks in cultured blood lymphocytes or other cells induced by treatment with ionizing radiation.
Identifier: HP:0010997
Synonyms: Chromosomal breakage induced by ionising radiation; Increased cellular radiosensitivity; Radiation-induced chromosome instability
Parent terms: is a Chromosome breakage
